Gene list: H3K36me3 fibroblast of dermis hg19
Species: Homo sapiens
Database: Enrichr library ENCODE Histone Modifications 2015
Set type: genes marked by a histone modification in a cell type, from ChIP-seq
Resource: http://genome.ucsc.edu/ENCODE/downloads.html

Genes (2000):
A1BG-AS1, AAR2, AARSD1, ABCA15P, ABCA7, ABCB10, ABCD1, ABHD11, ACAA1, ACAA2, ACAD10, ACAD11, ACAD8, ACAD9, ACADM, ACADS, ACAP3, ACAT1, ACAT2, ACCS, ACRBP, ACTL10, ACTR1A, ACTR5, ADAM10,
ADCY3, ADH5, ADHFE1, ADI1, ADIG, ADM, ADM5, ADNP, ADO, ADRA1D, ADSS2, AEBP2, AFG3L2, AGAP11, AGER, AGPAT1, AGPAT4-IT1, AIFM1, AIFM2, AIFM3, AIMP2, AK1, AKAP5, AKAP8, AKAP8L,
AKIRIN2-AS1, AKR1A1, AKR1C1, AKR7A2P1, ALG5, ALG8, AMOTL1, AMOTL2, AMT, AMY2B, ANAPC1, ANAPC2, ANAPC4, ANAPC7, ANKAR, ANKHD1, ANKHD1-EIF4EBP3, ANKMY1, ANKRA2, ANKRD2, ANKRD33B, ANKRD34A, ANKRD36BP1, ANKRD9, ANO8,
ANP32A, ANP32B, AP2A1, AP2A2, AP2B1, AP2M1, AP2S1, AP3D1, AP3S1, AP5S1, APEX2, APMAP, APOBEC3D, AREL1, ARF3, ARFRP1, ARHGAP27P1, ARHGDIA, ARHGEF10, ARHGEF12, ARHGEF17, ARHGEF25, ARHGEF40, ARL6IP1, ARMC10,
ARMC5, ARMCX1, ARMCX2, ARMCX3, ARMCX4, ARMCX5, ARMCX6, ARMH3, ARMS2, ARPC3, ARRDC3, ASMT, ASMTL-AS1, ATF2, ATF4, ATF5, ATF6, ATF7, ATF7IP, ATG12, ATG3, ATG5, ATG7, ATIC, ATL1,
ATL2, ATL3, ATN1, ATP5F1A, ATP5F1C, ATP5F1E, ATP5IF1, ATP5ME, ATP5MF-PTCD1, ATP5MGL, ATP5PF, AURKA, AURKAIP1, AVPI1, B2M, B3GALT4, B3GNT8, B4GALT2, BABAM1, BAP1, BAX, BAZ1A, BAZ1B, BAZ2A, BCAP31,
BCKDK, BCL10, BCL3, BCL9L, BCR, BECN1, BET1, BEX2, BEX4, BFAR, BICDL3P, BICRA, BICRAL, BIRC2, BLID, BLOC1S3, BNIPL, BOP1, BRAP, BRD7P3, BRICD5, BRWD1, BRWD3, BTBD1, BTBD19,
BTBD6, BTBD7, BTBD9, BTF3L4, BTG2, BTN2A1, BTN2A3P, C10orf88, C11ORF48, C11orf68, C12orf57, C16orf86, C16orf95, C18ORF21, C19orf25, C19orf33, C1orf50, C1RL-AS1, C1S, C22orf46P, C3orf18, C3orf62, C4orf33, C5orf15, C5orf34,
C7orf25, C8orf76, CA5BP1, CAAP1, CACUL1, CACYBP, CALCOCO2, CALR, CAMSAP1, CAPN10, CAPNS1, CASS4, CATSPERQ, CATSPERT, CBR1, CBX1, CCAR1, CCBE1, CCDC106, CCDC137, CCDC142, CCDC71L, CCIN, CCL2, CCNB1,
CCNF, CCT6A, CCT6A2P, CCT6B, CD320, CD59, CDC42BPB, CDCA4, CDCA7L, CDK10, CDK13, CDK2AP2, CDKN2A-AS1, CDR1, CELF1, CENPA, CENPB, CENPI, CENPM, CENPN, CENPT, CEP104, CEP162, CEP76, CERS5,
CFAP157, CFAP20, CFAP210, CFAP251, CHD3, CHERP, CHKB, CHKB-CPT1B, CHLSN, CHMP1B, CHMP2A, CHTOP, CIDECP1, CINP, CKS1B, CLPTM1L, CLSTN3, CMAHP, CMC2, CMTR2, CNNM2, CNOT12, CNOT6, CNPY2, CNRIP1,
CNTD1, COA3, COL10A1, COL18A1, COLGALT1, COPG1, COPRS, COPS7A, COPS7B, COQ4, CORO1B, COX20, COX4I1, COX8A, CPEB2, CPEB3, CPEB4, CPPED1, CPT1B, CPTP, CRCP, CRELD1, CRNDE, CRYGS, CRYM,
CRYZ, CS, CSNK1A1, CSNK1G1, CSNK1G3, CSTF1, CSTF2T, CTDNEP1, CTDSPL, CTDSPL2, CTNNBL1, CTNS, CTSA, CTTNBP2NL, CTXN1, CUL4A, CUL4B, CUZD1, CYB561D1, CYCSP52, CYP4V2, DBNL, DCAKD, DCDC1, DCLK1,
DCTN2, DCTPP1, DDA1, DDIT4, DDRGK1, DDX23, DDX39B, DDX49, DDX54, DENND4B, DENND4C, DENND6A, DENND6B, DEPDC5, DEPP1, DERA, DESI1, DFFB, DHCR7, DHFR, DHPS, DHRS4, DHRS4-AS1, DHX40, DHX8,
DHX9, DIP2C, DIPK2A, DLEU2L, DNAJB12, DNAJC21, DNAJC24, DNAJC4, DNAL4, DNALI1, DNASE1L1, DND1, DNM2, DNMBP-AS1, DOCK1, DPM2, DPRXP4, DQX1, DRAP1, DRC3, DRC9, DTX3, DUS3L, DUSP28, DVL2,
DXO, DYNC2I1, DYRK1B, EAF1, EAPP, EBF3, EEF1A1, EEF1B2, EEF1D, EEF1E1, EEIG2, EEPD1, EFCAB6, EFS, EGLN2, EHD2, EHD4, EID1, ELAC1, ELAC2, ELFN1, ELMO3, ELMOD3, EMC6, EMC8,
EME1, EMG1, EMP1, EMP2, EMP3, EMX2, ENAH, ENKD1, EPHB3, EPM2AIP1, EPN1, ERAL1, ERCC1, ERICH1, ERRFI1, ESX1, EXO5, EXOC4, EXOC7, EXOSC2, EXOSC6, EXOSC7, EXOSC8, FAAP100, FADD,
FAF2, FAM110B, FAM111A, FAM111B, FAM174C, FAM32A, FAM43A, FAM50A, FAN1, FANCD2, FARP1, FBLL1, FBLN1, FBLN2, FBLN5, FBRS, FBXL13, FBXL14, FBXO45, FBXW4, FBXW4P1, FBXW7, FCF1, FGFRL1, FIS1,
FIZ1, FKBP11, FKBP1AP1, FKBP2, FKBP9, FKSG29, FLACC1, FLJ21408, FLJ36000, FLJ41484, FLJ43879, FN1, FOXO3B, FOXRED2, FPGT-TNNI3K, FRG1BP, FRMD8, FRS2, FRS3, FRY, FRYL, FSBP, FSD2, FST, FTL,
FTO, FTSJ1, FTX, FUS, FUZ, FYN, FZD2, FZD7, GABARAP, GABPA, GABPB1-IT1, GADD45B, GADD45GIP1, GAK, GALK1, GALNS, GALNT4, GALR3, GAN, GARIN1A, GATC, GBA1, GCNA, GDI1, GDPD3,
GEM, GET3, GFER, GFM1, GFM2, GFPT1, GGA3, GGCT, GGNBP2, GHRL, GIGYF1, GIPC1, GK5, GLA, GLUD1, GMCL1, GNA12, GNG10, GNGT1, GNL3L, GOLGA7, GORASP1, GP1BB, GPAA1, GPALPP1,
GPD1, GPKOW, GPR108, GPR180, GPR82, GPRASP2, GPS1, GPS2, GPX1, GPX7, GRWD1, GSDMB, GSTO2, GTF2E1, GTF2F1, GTF3C6, GTPBP6, GUCD1, GZMM, H2AC25, H2AJ, H2BC26, H2BC6, H3-3B, H4C9,
HAND2, HAND2-AS1, HAUS1, HCFC1R1, HCG25, HDAC1, HDAC10, HDAC2, HDAC3, HDAC5, HDAC6, HDAC7, HDAC8, HDHD3, HEXIM2, HHIPL2, HIF1A-AS2, HIGD1A, HIGD1B, HIGD2A, HIGD2B, HILPDA, HINT1, HINT2, HINT3,
HLA-E, HMBOX1, HMGN2P46, HNRNPA2B1, HNRNPUL2, HNRNPUL2-BSCL2, HOMEZ, HOOK2, HOXB4, HP1BP3, HPF1, HSCB, HSD11B2, HSD3B7, HSF1, HSF2BP, HSH2D, HSP90AB4P, HSPB1, HYAL2, HYI, ICE2, ICMT, ID1, IER3IP1,
IER5, IER5L, IFFO1, IFI35, IFT172, IGFLR1, IKBKG, IL10RB, IL11RA, IL13RA2, IL20RB, IL4I1, IL6, IL6ST, IMP3, IMPDH2, INAFM1, INE1, INKA1, INO80B, INO80B-WBP1, INSIG1, INTS11, INTS15, INTS9,
IP6K1, IP6K2, IQCN, IRAK1, IRF2BP1, IRGQ, ISYNA1, ITGB1BP2, JDP2, JMJD1C, JMJD8, JTB, JUNB, JUND, KANSL2, KAT14, KAT5, KAT8, KATNB1, KBTBD4, KBTBD6, KCNA3, KCNJ14, KCNK15, KCNS2,
KCTD12, KCTD17, KCTD4, KDM6B, KIAA1191, KIAA1549L, KIFC3, KLC4, KLF9, KLHDC4, KLHL21, KLHL42, KNTC1, KPTN, KRABD2, KRT10, KRT10-AS1, KRTCAP2, KRTCAP3, LACTB, LAG3, LAMTOR4, LAMTOR5, LAPTM4A, LASP1,
LAT, LENG8, LEPR, LETMD1, LGALS1, LHFPL2, LIN7B, LINC00102, LINC00114, LINC00174, LINC00652, LINC00852, LINC00954, LINC01546, LINC02872, LINC03033, LMLN, LMNB1, LOC100129515, LOC100129518, LOC100129716, LOC100129726, LOC100129845, LOC100129917, LOC100130197,
LOC100130348, LOC100130522, LOC100130557, LOC100130581, LOC100130872, LOC100130950, LOC100131193, LOC100131496, LOC100131655, LOC100132273, LOC100132891, LOC100133311, LOC100133315, LOC100144603, LOC100190939, LOC100192204, LOC100270804, LOC100271702, LOC100271722, LOC100271836, LOC100287036, LOC100287042, LOC100288123, LOC100288432, LOC100288911,
LOC100289495, LOC100505549, LOC100505681, LOC100505815, LOC100506033, LOC100506046, LOC100506233, LOC100506469, LOC100506548, LOC100506866, LOC100506963, LOC100506994, LOC100507246, LOC100507266, LOC100507346, LOC100652768, LOC100859930, LOC143666, LOC147727, LOC147804, LOC148696, LOC150381, LOC284009, LOC284408, LOC284801,
LOC285954, LOC286367, LOC400236, LOC401320, LOC404266, LOC439990, LOC652276, LOC654433, LOC728558, LOC728730, LOC728758, LOC729609, LOC729678, LOC730091, LOC730101, LOC730227, LOC84989, LOC91450, LPCAT4, LRFN4, LRP5L, LRRC14, LRRC2, LRRC4, LRRC66,
LRRC70, LRRC73, LRRFIP1, LRRK1, LRRN4CL, LSM4, LSM7, LUZP6, LYPLA1, LYPLA2, LYVE1, LZIC, MAB21L1, MAMDC4, MAML1, MAML2, MAN2B1, MAN2B2, MANEA, MAP3K7CL, MAP4K2, MAPK3, MAPKBP1, MAPRE1, MARK3,
MARS1, MBLAC1, MCM9, MCMBP, MDC1, MDH1, MDH2, MDP1, MEA1, MEAF6, MED12, MED13L, MED18, MED19, MED24, MEF2A, MEOX2, METTL26, METTL6, MFAP5, MGAT2, MGAT5, MGC12916, MGC15885, MGME1,
MGRN1, MIB2, MICAL2, MIEN1, MIF-AS1, MIF4GD, MIR101-1, MIR106B, MIR10A, MIR1185-1, MIR1185-2, MIR1193, MIR1204, MIR1229, MIR1237, MIR1238, MIR1248, MIR125B2, MIR128-1, MIR1306, MIR130A, MIR130B, MIR1343, MIR135A1, MIR141,
MIR144, MIR186, MIR1909, MIR1972-1, MIR1972-2, MIR200C, MIR21, MIR2110, MIR2114, MIR2116, MIR214, MIR219A2, MIR219B, MIR22, MIR25, MIR26B, MIR29C, MIR300, MIR301A, MIR301B, MIR30C1, MIR30E, MIR3115, MIR3117, MIR3120,
MIR3121, MIR3122, MIR3124, MIR3125, MIR3126, MIR3128, MIR3129, MIR3130-1, MIR3130-2, MIR3136, MIR3138, MIR3145, MIR3146, MIR3148, MIR3151, MIR3152, MIR3153, MIR3154, MIR3157, MIR3158-1, MIR3158-2, MIR3162, MIR3165, MIR3167, MIR3170,
MIR3173, MIR3175, MIR3176, MIR3177, MIR3178, MIR3182, MIR3184, MIR3187, MIR3188, MIR3190, MIR3191, MIR3192, MIR3193, MIR31HG, MIR3200, MIR3202-1, MIR3202-2, MIR320A, MIR320D1, MIR320E, MIR328, MIR339, MIR3618, MIR3648-1, MIR3666,
MIR3671, MIR3677, MIR3687, MIR374A, MIR376A1, MIR379, MIR3928, MIR411, MIR423, MIR424, MIR4256, MIR4257, MIR4258, MIR4262, MIR4263, MIR4265, MIR4273, MIR4284, MIR4289, MIR4292, MIR4296, MIR4297, MIR4315-1, MIR4315-2, MIR4322,
MIR4451, MIR4453, MIR4453HG, MIR4458, MIR4467, MIR4473, MIR4474, MIR4482, MIR4485, MIR4492, MIR4511, MIR4517, MIR451A, MIR451B, MIR4530, MIR4638, MIR4639, MIR4648, MIR4653, MIR4656, MIR4657, MIR4658, MIR4667, MIR4672, MIR4681,
MIR4688, MIR4695, MIR4706, MIR4712, MIR4714, MIR4721, MIR4726, MIR4728, MIR4730, MIR4732, MIR4743, MIR4745, MIR4747, MIR4749, MIR4751, MIR4753, MIR4754, MIR4759, MIR4769, MIR4773-1, MIR4773-2, MIR4775, MIR503, MIR503HG, MIR543,
MIR545, MIR548AI, MIR548D1, MIR548N, MIR553, MIR554, MIR569, MIR570, MIR597, MIR601, MIR614, MIR628, MIR634, MIR638, MIR643, MIR661, MIR663A, MIR663B, MIR671, MIR718, MIR761, MIR769, MIR93, MIR940, MIR941-1,
MIR941-2, MIR941-3, MIR941-4, MIR99A, MIRLET7C, MITD1, MLLT10P1, MMP14, MOCS1, MON1B, MORN1, MPI, MPRIP, MRC2, MRI1, MRPL12, MRPL17, MRPL2, MRPL27, MRPL46, MRPL50, MRPL52, MRPL9, MRPS11, MRPS21,
MRPS23, MRPS7, MSL2, MSL3B, MSRB2, MSRB3, MTA2, MTCH2, MTERF1, MTFR1L, MTPN, MTRNR2L8, MTX1, MUTYH, MVD, MVP, MXRA7, MYL12B, MYL5, MYOZ2, NABP2, NAPRT, NAT10, NBPF10, NBPF15,
NCS1, NDOR1, NDUFA12, NDUFA6, NDUFAF5, NDUFAF8, NDUFB10, NDUFS3, NDUFV3, NECTIN3-AS1, NEK1, NEK3, NEK4, NEK5, NEK6, NEK7, NEK8, NEK9, NELFB, NEMF, NET1, NEU1, NEU3, NEURL2, NEXN,
NFE2L1, NFIX, NFS1, NFYC, NHLH1, NIPAL3, NIT2, NKX3-1, NLGN2, NLRC3, NLRC4, NLRC5, NMB, NME1, NME1-NME2, NMT1, NOLC1, NOP10, NOP14, NOSIP, NOTCH3, NPB, NPHP3-ACAD11, NPM1, NQO1,
NR1D1, NR1D2, NR1H2, NR1H3, NR2C1, NR2C2, NR2E3, NRON, NRSN2, NSL1, NSMF, NSRP1, NSUN2, NT5C, NTHL1, NTPCR, NUAK1, NUAK2, NUB1, NUCB1, NUDCD1, NUDCD2, NUDCD3, NUFIP1, NUP62,
NUPR1, NUTF2, NXF1, NXF4, NXPE1, OAZ3, OCIAD1, OCIAD2, ODAD3, OR1J1, OR1J4, ORAI2, ORAI3, ORC1, ORC3, OSBPL9, OSGEP, OSTC, OTUD1, OVCA2, OXLD1, P3H1, PABIR1, PABPC4L, PABPN1,
PAGR1, PANX1, PAQR7, PARP1, PARP2, PARP3, PARP4, PARP6, PARP9, PARVA, PARVB, PARVG, PASK, PATZ1, PAX3, PAX4, PCBP1, PCBP1-AS1, PCDHGA8, PCDHGB8P, PCED1A, PCGF1, PCYOX1, PDIA6, PDPK1,
PDS5A, PDXP, PEX10, PEX26, PGBD4, PGGT1B, PGLS, PGM2L1, PHAF1, PHB2, PHC2, PHF23, PHF7, PHLDA2, PHLDA3, PHLDB3, PHOSPHO2, PHOSPHO2-KLHL23, PIAS1, PIAS2, PIAS3, PIBF1, PIEZO1, PIK3C2A, PIM3,
PIMREG, PIP4K2B, PITHD1, PITPNM1, PLA2G6, PLEKHA3, PLEKHA5, PLEKHA8, PLEKHG2, PLEKHJ1, PLIN3, PLP2, PLPP5, PLPP6, PMCH, PMS2CL, PNRC1, PODNL1, POLR1C, POLR1H, POMGNT1, POMP, POMZP3, POP1, POP4,
POP5, POP7, POT1, PPA1, PPA2, PPAN, PPAT, PPCS, PPIA, PPIB, PPIC, PPID, PPIE, PPIF, PPIG, PPIH, PPIP5K2, PPP1CA, PPP1R16A, PPP1R3D, PPP1R3F, PPP3CA-DT, PPP6R3, PRDX2, PRECSIT,
PRKCSH, PRKG2, PRMT2, PRMT2IP, PRMT3, PRMT5, PRMT6, PRMT7, PROSER3, PRPF31, PRPF38A, PRR22, PRR34, PRRG2, PRTFDC1, PRXL2C, PSD3, PSG4, PSG5, PSMB3, PSMB5, PSMB8, PSMC3IP, PSMC4, PSMD8,
PSPC1, PSTPIP2, PTGES3, PTGR3, PTOV1, PTPN6, PTPRA, PTPRCAP, PURA, PUS1, PWWP2A, PYGO1, PYGO2, PYROXD2, QSER1, QSOX2, RAB13, RAB1B, RAB27A, RAB30, RAB33B, RAB35, RAB36, RAB3D, RAB3GAP1,
RAB3GAP2, RAB5B, RAB7A, RAB9A, RABEP1, RABEP2, RABGGTA, RABGGTB, RABL3, RABL6, RAD23A, RAI14, RALGPS2, RANBP10, RAP2A, RAP2B, RARS2, RBBP7, RBL1, RBM23, RBM8A, RCE1, REC8, RECQL4, RECQL5,
REEP4, RER1, RETSAT, RFLNB, RFNG, RFX3, RFX5, RGL4, RGS2, RHOA, RHOB, RILPL1, RING1, RIPK1, RIT1, RITA1, RLF, RNASEH2C, RNF10, RNF113A, RNF113B, RNF185, RNF215, RNF5P1, RNH1,
ROCK1P1, ROMO1, RPA4, RPGRIP1L, RPL10, RPL10A, RPL13AP6, RPL23AP32, RPL23AP64, RPL27, RPL35A, RPL36A, RPL36A-HNRNPH2, RPL36AL, RPL38, RPL39, RPLP0, RPLP1, RPLP2, RPP25L, RPS10, RPS10-NUDT3, RPS2, RPS26, RPS27,
RPS29, RPS5, RPS6, RPS6KB2, RPUSD1, RPUSD3, RRP36, RRP7A, RRP7BP, RSRC2, RTEL1-TNFRSF6B, RTL5, RUFY3, RUNDC1, RUNX1, S100A13, S100A16, S100A4, S100A5, S100A6, SAMD1, SAMD12-AS1, SAP30BP, SARM1, SARNP,
SARS2, SART1, SART3, SASH1, SASH3, SAT2, SCAF8, SCARNA12, SCARNA14, SCARNA15, SCARNA18, SCARNA20, SCARNA21, SCARNA5, SCG5, SCLT1, SCML1, SCN1B, SCN8A, SCPEP1, SCRIB, SDCBP2, SDF2L1, SDHAF4, SDHB,
SDHD, SEC31A, SEC61B, SEC61G, SELENOH, SELENOO, SELPLG, SEM1, SENP8, SEPHS2, SERPINB8, SETD1A, SETDB1, SF3A2, SF3B4, SF3B6, SFT2D1, SFXN1, SFXN2, SFXN4, SFXN5, SGPL1, SGSM3, SH3BGRL3, SHC1,
SHLD2, SHOC1, SHPK, SHPRH, SIDT2, SIGLEC16, SIGMAR1, SIPA1L2, SIRAL1, SIRT5, SKI, SLA2, SLBP, SLC12A6, SLC13A3, SLC16A1, SLC16A2, SLC16A3, SLC16A4, SLC16A7, SLC1A7, SLC22A17, SLC22A4, SLC25A11, SLC25A13,
SLC25A14, SLC25A22, SLC25A24, SLC25A25, SLC25A28, SLC25A32, SLC25A34, SLC25A37, SLC25A38, SLC27A5, SLC30A6, SLC35E1, SLC39A14, SLC3A2, SLC67A1-AS, SLC7A6OS, SLED1, SLTM, SLU7, SLX4, SMCR8, SMIM15, SMIM29, SMPD1, SMS,
SMUG1, SMYD4, SNAI1, SNAI3-AS1, SNHG29, SNHG32, SNHG7, SNHG9, SNORA10, SNORA11, SNORA11B, SNORA16A, SNORA17A, SNORA17B, SNORA20, SNORA21, SNORA22, SNORA23, SNORA24, SNORA25, SNORA26, SNORA27, SNORA28, SNORA29, SNORA2A,
SNORA2B, SNORA2C, SNORA30, SNORA31, SNORA32, SNORA33, SNORA36A, SNORA37, SNORA38, SNORA38B, SNORA3B, SNORA4, SNORA40, SNORA41, SNORA44, SNORA46, SNORA47, SNORA48, SNORA49, SNORA50A, SNORA50C, SNORA51, SNORA52, SNORA53, SNORA54,
SNORA55, SNORA56, SNORA57, SNORA58, SNORA59A, SNORA59B, SNORA5A, SNORA5B, SNORA5C, SNORA60, SNORA61, SNORA62, SNORA63, SNORA64, SNORA65, SNORA66, SNORA67, SNORA68, SNORA69, SNORA70, SNORA71B, SNORA71E, SNORA72, SNORA75, SNORA77,
SNORA78, SNORA79, SNORA7A, SNORA7B, SNORA80A, SNORA80E, SNORA81, SNORA84, SNORD100, SNORD103B, SNORD109B, SNORD11, SNORD113-6, SNORD113-7, SNORD113-9, SNORD114-1, SNORD114-10, SNORD114-11, SNORD114-12, SNORD114-13, SNORD114-14, SNORD114-15, SNORD114-16, SNORD114-17, SNORD114-18,
SNORD114-19, SNORD114-2, SNORD114-20, SNORD114-21, SNORD114-22, SNORD114-23, SNORD114-24, SNORD114-25, SNORD114-26, SNORD114-27, SNORD114-28, SNORD114-29, SNORD114-30, SNORD114-31, SNORD114-6, SNORD114-8, SNORD114-9, SNORD117, SNORD11B, SNORD138, SNORD15B, SNORD17, SNORD1A, SNORD1B, SNORD1C,
SNORD20, SNORD22, SNORD23, SNORD26, SNORD27, SNORD28, SNORD29, SNORD30, SNORD31, SNORD32A, SNORD33, SNORD34, SNORD35A, SNORD35B, SNORD36A, SNORD36C, SNORD38A, SNORD38B, SNORD44, SNORD47, SNORD48, SNORD49A, SNORD49B, SNORD50A, SNORD52,
SNORD56, SNORD57, SNORD58A, SNORD58C, SNORD61, SNORD66, SNORD75, SNORD76, SNORD77, SNORD78, SNORD79, SNORD80, SNORD81, SNORD83A, SNORD83B, SNORD87, SNORD88A, SNORD88B, SNORD88C, SNORD91A, SNORD91B, SNORD97, SNORD99, SNRNP200, SNRNP48,
SNU13, SNX16, SNX21, SNX5, SOAT2, SOD2, SOX4, SPAG8, SPATA13, SPATA17, SPATA18, SPATA20, SPATA21, SPATA24, SPATA25, SPATA2L, SPATS2L, SPEF1, SPHAR, SPMIP5, SPNS1, SPON2, SPPL2B, SPTAN1, SPTBN5,
SRD5A1, SRP68, SRPK2, SRPK3, SRRM5, SRRT, SS18L1, SSH2, SSR2, SSX2IP, ST7-AS1, ST7-AS2, ST7-OT3, ST8SIA1, STARD5, STBD1, STEAP3, STING1, STIP1, STK11, STPG1, STPG4, STS, STX18, STYX,
SUMO1P3, SUPT16H, SUPT20H, SUPT5H, SYCE1L, SYF2, TAB1, TAF5L, TAF7, TAGLN, TARDBP, TARS2, TATDN3, TAX1BP3, TBC1D15, TBC1D20, TBC1D25, TBC1D3, TBC1D3F, TBCB, TBCC, TBXA2R, TCAF1, TCEAL3, TCEAL9,
TCF25, TCTA, TECPR2, TENT5A, TEPSIN, TEX261, TEX38, TFAM, TFE3, TFPI, TFPT, TGFB1I1, TGFBRAP1, TGOLN2, THAP3, THAP7, THBS3, THOC5, THOC6, TICAM2, TIGD2, TIGD5, TIGD7, TIMM10, TIMM8B,
TIMP1, TLCD2, TLCD3A, TM2D1, TM2D2, TM2D3, TMED10P1, TMED8, TMEFF1, TMEM106A, TMEM120A, TMEM141, TMEM147, TMEM167A, TMEM167B, TMEM170A, TMEM184B, TMEM185B, TMEM203, TMEM214, TMEM218, TMEM240, TMOD3, TMSB10, TMSB4X,
TMX2, TMX2-CTNND1, TNFRSF6B, TNK2, TOB2P1, TOE1, TOM1L2, TOP3A, TOR1AIP1, TPD52L2, TPGS1, TPP1, TPST1, TPST2, TPT1, TRAPPC2L, TRAPPC3, TRIAP1, TRIM4, TRIM41, TRIM46, TRIM52, TRIM56, TRIM65, TRIM8,
TRIOBP, TRIP10, TRIT1, TRMT61A, TRUB2, TSACC, TSC2, TSHZ1, TSLIG1, TSNAXIP1, TSPAN3, TSPYL5, TTC21A, TTC21B, TTC31, TTC33, TTC9C, TUBB2A, TUBB4B, TULP3, TWF2, TXK, TXNDC12, TXNRD3, TYMP,
TYMSOS, TYRO3P, TYW3, U2AF2, UBA1, UBA52, UBA6-DT, UBA7, UBAP1L, UBE2D2, UBE2I, UBE2K, UBE2V1, UBFD1, UBL4A, UBOX5, UBXN1, UFC1, UGCG, UGDH, UGP2, UPF3A, UQCC1, UQCC3, UQCRFS1,
URB2, USB1, USE1, USP21, USP37, USP46, UTP14C, UTP15, UTP25, UTP3, VAMP2, VCL, VCP, VEGFB, VEZF1, VPS11, VPS16, VPS4A, VPS51, VRK1, VRK2, VRK3, VSIR, WBP1, WDR37,
WDR53, WDR5B, WDR74, WDR83, WDR83OS, WDR88, WDR89, WDR97, WDSUB1, WNK1, WNK4, XBP1, XG, XGY2, XRCC1, XRCC6, YDJC, YIPF3, YIPF6, YJEFN3, YPEL3, ZBTB3, ZC3H18, ZDHHC1, ZDHHC3,
ZFP36, ZFP36L2, ZFP82, ZGPAT, ZIK1, ZMIZ2, ZMYND12, ZNF189, ZNF205-AS1, ZNF211, ZNF213, ZNF236, ZNF260, ZNF317, ZNF320, ZNF347, ZNF383, ZNF417, ZNF439, ZNF449, ZNF490, ZNF528, ZNF562, ZNF567, ZNF576,
ZNF581, ZNF586, ZNF593, ZNF594, ZNF598, ZNF610, ZNF614, ZNF627, ZNF655, ZNF75A, ZNF76, ZNF764, ZNF766, ZNF768, ZNF771, ZNF777, ZNF791, ZNF8, ZNF865, ZNF875, ZNF879, ZNF91, ZSCAN2, ZWINT, ZYX
